Disease: Multiple Sclerosis, Chronic Progressive
Species: Homo sapiens
Database: DisGeNET, all sources
UMLS: C0393665
Class: Disease or Syndrome

Score below 0.1, mostly text-mined (8):
- CD8A (CD8 subunit alpha)
- CTLA4 (cytotoxic T-lymphocyte associated protein 4)
- HLA-DQA1 (major histocompatibility complex, class II, DQ alpha 1)
- IL10 (interleukin 10)
- MBP (myelin basic protein)
- MMP9 (matrix metallopeptidase 9)
- MX1 (MX dynamin like GTPase 1)
- PLP1 (proteolipid protein 1)
